GO term: heparan sulfate 6-sulfotransferase activity
Species: Drosophila melanogaster
Database: Gene Ontology annotations
Description: Catalysis of the reaction: alpha-D-glucosaminyl-[heparan sulfate](n) + 3'-phosphoadenylyl sulfate = 6-sulfo-alpha-D-glucosaminyl-[heparan sulfate](n) + adenosine 3',5'-bisphosphate + H+.
Identifier: GO:0017095
Synonyms: heparan sulfate 6-O-sulfotransferase activity; heparan sulphate 6-O-sulphotransferase activity
Parent terms: is a heparan sulfate sulfotransferase activity
Aspect: molecular function
Evidence codes: IBA biological aspect of ancestor; IEA electronic annotation; IMP mutant phenotype

Genes annotated directly (1):
- Hs6st (Heparan sulfate 6-O-sulfotransferase): enables, IMP PMID:16966419; IBA; IEA
